Monocarboxylic Acid Metabolic Process (GO:0032787)
Homo sapiens, Enrichr library GO Biological Process 2026

Set type: genes annotated to a Gene Ontology biological process
Resource: http://www.geneontology.org/

Genes (137):
PANK2, NAMPT, SCP2, PNPLA8, CYP2C18, SLC27A4, ECHDC3, PPARD, CYP4F11, GBA2, ANGPTL3, IGF1, ALDH1A2, MCCC1, ALKBH7, BTD, CYP2C9, CPT1C, BAAT, SLC25A16, UGT1A1, AMACR, LDHC, CYP3A4, GGT5,
BCO2, PARP9, GRHPR, VNN2, DLD, ABAT, ABHD10, PER2, ACOT4, CYP3A7, AASDH, PCCB, CYP26A1, SLC27A2, ADH1A, LDHAL6A, ADH7, FASN, ACSL4, ACADSB, CD38, HLCS, NPC1, PPARA, CYP26B1,
CYP1A1, ACSM1, CYP3A5, PARP10, HACL1, LDHA, UGT1A3, GATM, CPT1B, LPL, AKR1C1, MTHFD1L, UGT1A4, NUDT12, MSMO1, PCCA, GAMT, UGT2A1, ACOT11, ALDH1A3, NNMT, ACSF3, UGT1A7, LDHB, UGT2A3,
AOAH, CYP1A2, SLC25A51, MTHFS, ACAA1, SLC27A5, FA2H, CYP2C8, UGT1A6, NR5A2, SLC25A42, PPARG, CD36, CYP27C1, PARP16, ACSF2, NAXD, ACSBG2, SLC6A8, MECR, SLC5A8, D2HGDH, HOGA1, SGPL1, SULT2A1,
ACBD7, UGT2A2, NMRK2, ACBD4, NAAA, ADH1B, HYI, ADH1C, DECR2, ACBD5, UGT1A10, AGXT, CYP4B1, VNN1, MGAT4A, ALDH8A1, ADH6, DBI, NMRK1, CYP2S1, PANK4, SCPEP1, CYP4A11, THEM4, AASDHPPT,
UGT1A9, GLYAT, HSD17B10, ABCB11, CYP4F12, CPT1A, GGT1, UGT1A8, CROT, LDHAL6B, CYP2J2, ACSL3
